# type 2 angiotensin receptor binding

Organism: Mus musculus
Source: Gene Ontology annotations
Aspect: molecular function
Evidence codes: IPI physical interaction; ISO sequence orthology

Binding to a type 2 angiotensin receptor.

Genes annotated directly (2):
- Zbtb16 (zinc finger and BTB domain containing 16): enables, ISO
- Agt (angiotensinogen): enables, IPI with Agtr2 (occurs in pallidum; has input Agtr2) PMID:9878677; ISO

Identifier: GO:0031703
Synonyms: AT2 receptor binding
Parent terms: is a angiotensin receptor binding
